Organism: Drosophila melanogaster
Source: FlyBase phenotype annotations (phenotypic class, or the anatomical structure affected)
Further genes annotated only to more specific terms: 370

Genes whose perturbation gives this phenotype (5):
- bcd (bicoid): bcd<unspecified> PMID:16280349
- E(z) (Enhancer of zeste): E(z)<32> (maternal effect, heat sensitive) PMID:2341036
- grh (grainy head): grh<B37> (somatic clone) PMID:16049114
- Kr (Kruppel): Kr<1> PMID:15131112; Kr<1> (embryonic stage)
- tsh (teashirt): tsh<8> PMID:9431813

Phenotype: larval thorax
Any thorax of the larva.
Identifier: FBbt:00001741
Parent terms: is a thorax; is a larval tagma
Child terms with annotated genes: larval thoracic segment (373); embryonic/larval thoracic sensillum (24)
